# MPS III C

Organism: Homo sapiens
Source: DisGeNET, curated associations
Class: Disease or Syndrome

Associated genes (4):
- HGSNAT (heparan-alpha-glucosaminide N-acetyltransferase): score 0.80; CTD, GENOMICS_ENGLAND, ORPHANET, UNIPROT; 11 papers
- NAGLU (N-acetyl-alpha-glucosaminidase): score 0.32; CTD; 0 papers
- GNS (glucosamine (N-acetyl)-6-sulfatase): score 0.31; CTD; 1 papers
- SGSH (N-sulfoglucosamine sulfohydrolase): score 0.30; CTD; 0 papers

UMLS: C0086649
